Organism: Mus musculus
Source: Mouse Genome Informatics, Mammalian Phenotype annotations of single-gene genotypes

Genes whose perturbation gives this phenotype (64):
- Gjd4 (gap junction protein, delta 4): Gjd4<tm1.1Malt>/Gjd4<tm1.1Malt> PMID:21272575
- Fam3d (FAM3 metabolism regulating signaling molecule D): Fam3d<em1Wko>/Fam3d<em1Wko> PMID:29853563
- Mfng (MFNG O-fucosylpeptide 3-beta-N-acetylglucosaminyltransferase): Mfng<tm1.1Cfg>/Mfng<tm1.1Cfg> PMID:23118208
- Itgb2 (integrin beta 2): Itgb2<m3Btlr>/Itgb2<m3Btlr>
- Irf8 (interferon regulatory factor 8): Irf8<M1Btlr>/Irf8<M1Btlr> PMID:21045126
- Trib1 (tribbles pseudokinase 1): Trib1<tm1Aki>/Trib1<tm1Aki> PMID:23515163
- Lancl2 (LanC (bacterial lantibiotic synthetase component C)-like 2): Lancl2<tm2a(KOMP)Wtsi>/Lancl2<tm2a(KOMP)Wtsi> PMID:27936058
- Ccbe1 (collagen and calcium binding EGF domains 1): Ccbe1<tm1Mlkn>/Ccbe1<tm1Mlkn> PMID:23426945
- Il13 (interleukin 13): Il13<tm2Anjm>/Il13<tm2Anjm> PMID:18250480
- Arhgap15 (Rho GTPase activating protein 15): Arhgap15<tm1Ehi>/Arhgap15<tm1Ehi> PMID:21551229
- Mfap2 (microfibrillar-associated protein 2): Mfap2<tm1Mech>/Mfap2<tm1Mech> PMID:23963447
- Zc3h12c (zinc finger CCCH type containing 12C): Zc3h12c<tm2d(EUCOMM)Hmgu>/Zc3h12c<tm2d(EUCOMM)Hmgu> PMID:31126966
- Rad50 (RAD50 double strand break repair protein): Rad50<tm2Jpt>/Rad50<tm2Jpt> PMID:16357220
- Arpc1b (actin related protein 2/3 complex, subunit 1B): Arpc1b<tm1a(EUCOMM)Wtsi>/Arpc1b<tm1a(EUCOMM)Wtsi>
- Ifngr1 (interferon gamma receptor 1): Ifngr1<m1Btlr>/Ifngr1<m1Btlr>
- Mdk (midkine): Mdk<tm1Tmu>/Mdk<tm1Tmu> PMID:15482347
- Thbs4 (thrombospondin 4): Thbs4<tm1Olsa>/Thbs4<tm1Olsa> PMID:31974349
- Npffr2 (neuropeptide FF receptor 2): Npffr2<tm1.2Ics>/Npffr2<tm1.2Ics> PMID:28581443
- Ccdc92 (coiled-coil domain containing 92): Ccdc92<tm1a(KOMP)Mbp>/Ccdc92<tm1a(KOMP)Mbp> PMID:36594018
- Cxcl14 (C-X-C motif chemokine ligand 14): Cxcl14<tm1Tha>/Cxcl14<tm1Tha> PMID:17724031
- Itgam (integrin alpha M): Itgam<m1Btlr>/Itgam<m1Btlr>; Itgam<m1Btlr>/Itgam<+>
- Lyst (lysosomal trafficking regulator): Lyst<bg-J>/Lyst<bg-J> PMID:8806787
- Flt3l (FMS-like tyrosine kinase 3 ligand): Flt3l<tm1Imx>/Flt3l<tm1Imx> PMID:22615130
- Nlrp1a (NLR family, pyrin domain containing 1A): Nlrp1a<Neut1>/Nlrp1a<Neut1> PMID:23219391
- Spp1 (secreted phosphoprotein 1): Spp1<tm1Blh>/Spp1<tm1Blh> PMID:17823662
- Prkdc (protein kinase, DNA activated, catalytic polypeptide): Prkdc<tm1.1Bpcc>/Prkdc<tm1.1Bpcc> PMID:21482716
- Il1rl2 (interleukin 1 receptor-like 2): Il1rl2<tm1Hblu>/Il1rl2<tm1Hblu> PMID:23064362
- Itgb3 (integrin beta 3): Itgb3<tm1Hyn>/Itgb3<tm1Hyn> PMID:15654327
- Gpr68 (G protein-coupled receptor 68): Gpr68<tm1.1Yaxu>/Gpr68<tm1.1Yaxu> PMID:19479052
- Epsti1 (epithelial stromal interaction 1): Epsti1<em1Mjnh>/Epsti1<em1Mjnh> PMID:29217193
- Csf1r (colony stimulating factor 1 receptor): Csf1r<tm1Ers>/Csf1r<tm1Ers> PMID:11756160
- Kmt2e (lysine (K)-specific methyltransferase 2E): Kmt2e<tm1.1Hjf>/Kmt2e<tm1.1Hjf> PMID:18952892
- Gmds (GDP-mannose 4, 6-dehydratase): Gmds<tm1a(KOMP)Wtsi>/Gmds<tm1a(KOMP)Wtsi>
- Spi1 (Spi-1 proto-oncogene): Spi1<tm1Ram>/Spi1<tm1Ram> PMID:16163358; Spi1<tm1Ram>/Spi1<tm1Ram> PMID:8896458
- Lgals3 (lectin, galactose binding, soluble 3): Lgals3<tm1Ftl>/Lgals3<tm1Ftl> PMID:16723706; Lgals3<tm1Ftl>/Lgals3<tm1Ftl> PMID:10702423
- Riox2 (ribosomal oxygenase 2): Riox2<tm1Mtsun>/Riox2<tm1Mtsun> PMID:23748603
- Apc (APC, WNT signaling pathway regulator): Apc<Min>/Apc<+> PMID:12941845
- Rarres2 (retinoic acid receptor responder (tazarotene induced) 2): Rarres2<tm1Yktk>/Rarres2<tm1Yktk> PMID:22355640
- Spink14 (serine peptidase inhibitor, Kazal type 14): Spink14<tm1e(KOMP)Wtsi>/Spink14<tm1e(KOMP)Wtsi>
- Shcbp1 (Shc SH2-domain binding protein 1): Shcbp1<tm1d(EUCOMM)Wtsi>/Shcbp1<tm1d(EUCOMM)Wtsi> PMID:25153088
- Slc48a1 (solute carrier family 48 (heme transporter), member 1): Slc48a1<em1Ih>/Slc48a1<em1Ih> PMID:31571584
- Spink6 (serine peptidase inhibitor, Kazal type 6): Spink6<em1(IMPC)Ccpcz>/Spink6<em1(IMPC)Ccpcz>
- Ms4a7 (membrane-spanning 4-domains, subfamily A, member 7): Ms4a7<em1.1Jddl>/Ms4a7<em1.1Jddl> PMID:38478630
- Ifnb1 (interferon beta 1, fibroblast): Ifnb1<tm1Acgp>/Ifnb1<tm1Acgp> PMID:14597717
- Msi2 (musashi RNA-binding protein 2): Msi2<Gt(E035H03)Wrst>/Msi2<Gt(E035H03)Wrst> PMID:21613258
- Maea (macrophage erythroblast attacher): Maea<Gt(XG702)Byg>/Maea<Gt(XG702)Byg> PMID:16707498
- Csf1 (colony stimulating factor 1 (macrophage)): Csf1<op>/Csf1<op> PMID:16823860; Csf1<op>/Csf1<op> PMID:1887865; Csf1<op>/Csf1<op> PMID:17431224; 1 more
- Ptn (pleiotrophin): Ptn<tm1Tmu>/Ptn<tm1Tmu> PMID:15482347
- Pik3cg (phosphatidylinositol-4,5-bisphosphate 3-kinase catalytic subunit gamma): Pik3cg<tm2Ehi>/Pik3cg<tm2Ehi> PMID:17720808
- Hmox1 (heme oxygenase 1): Hmox1<tm1Poss>/Hmox1<tm1Poss> PMID:31571584
- Ccr2 (C-C motif chemokine receptor 2): Ccr2<tm1Mae>/Ccr2<tm1Mae> PMID:14566334; Ccr2<tm1.1Mpa>/Ccr2<tm1.1Mpa> PMID:22577176
- Adgre1 (adhesion G protein-coupled receptor E1): Adgre1<m2Btlr>/Adgre1<m2Btlr>; Adgre1<m3Btlr>/Adgre1<m3Btlr>; Adgre1<M4Btlr>/Adgre1<M4Btlr>; 1 more
- Ccr4 (C-C motif chemokine receptor 4): Ccr4<tm1Pwr>/Ccr4<tm1Pwr> PMID:10811868
- Trem2 (triggering receptor expressed on myeloid cells 2): Trem2<em2Bwef>/Trem2<em2Bwef> PMID:28559417; Trem2<em2Bwef>/Trem2<+> PMID:28559417
- 1700016L21Rik (RIKEN cDNA 1700016L21 gene): 1700016L21Rik<Tg(Itgax-HBEGF/EGFP)57Lan>/0 PMID:17911589
- Bcl3 (B cell leukemia/lymphoma 3): Bcl3<tm1Sbn>/Bcl3<tm1Sbn> PMID:9133427
- Plekho2 (pleckstrin homology domain containing O2): Plekho2<em1Lzhn>/Plekho2<em1Lzhn> PMID:28627369
- Birc3 (baculoviral IAP repeat-containing 3): Birc3<tm1Rgk>/Birc3<tm1Rgk> PMID:16382159
- Bhlhe41 (basic helix-loop-helix family, member e41): Bhlhe41<tm1.2Cdon>/Bhlhe41<tm1.2Cdon> PMID:19881507
- Myd88 (myeloid differentiation primary response gene 88): Myd88<tm1.1Defr>/Myd88<tm1.1Defr> PMID:26136579
- Ccl2 (C-C motif chemokine ligand 2): Ccl2<tm1Rol>/Ccl2<tm1Rol> PMID:17431224; Ccl2<tm1Rol>/Ccl2<tm1Rol> PMID:14566334; Ccl2<tm1Rol>/Ccl2<tm1Rol> PMID:9884336
- Tmem268 (transmembrane protein 268): Tmem268<em1Cheyy>/Tmem268<em1Cheyy> PMID:38730209
- Nr3c1 (nuclear receptor subfamily 3, group C, member 1): Nr3c1<tm1Dage>/Nr3c1<tm1Dage> PMID:19017639
- Ccr7 (C-C motif chemokine receptor 7): Ccr7<m1Btlr>/Ccr7<m1Btlr>; Ccr7<m1Btlr>/Ccr7<+>

Further genes annotated to more specific terms (53):
Cd47, Fgfr3, Msx2, Rgs10, Hivep3, Tnfsf11, Rassf2, Esrra, Farp2, Npy2r, Mmp2, Col10a1, Mir338, C5ar1, Cemip, Ager, Sparc, Pthlh, Ly6a, Tmem64, Pcdh7, Gt(ROSA)26Sor, Sqstm1, Snx10, Ibsp,
Sostdc1, Ankrd11, Ano5, Tnfrsf11a, Gpr55, Lrp5, Gab2, Dmp1, Plcg2, Nfkb1, Mc4r, C3, Thra, Nos2, C3ar1, Cebpb, Pmepa1, Cyp27b1, Camk4, Kl, Selenow, m12137Asr, Ctsl, Pth, Hcst,
Fos, Mitf, Suco

Phenotype: decreased macrophage cell number
fewer than the normal numbers of macrophages
Identifier: MP:0003884
Synonyms: decreased macrophage count; reduced macrophage cell number; reduced macrophage count
Parent terms: is a decreased leukocyte cell number; is a abnormal macrophage cell number
Child terms with annotated genes: decreased osteoclast cell number (56)
